CREBZF (CREB/ATF bZIP transcription factor)
Homo sapiens, ChEA3 tissue library, innate immunity

Content: genes co-expressed with the factor in samples of this tissue

Co-expressed genes (300):
OGA, NSD3, SOCS7, BOD1L1, MSL1, TTC3, ZKSCAN1, ZBTB18, SLC25A36, DYNC1LI2, ZC3H13, TOP2B, SETD5, CLASP2, GOLGA6L9, CASD1, HMGN1, ATRX, ABI2, ARHGAP21, WDR27, KIF21A, NAP1L1, RSBN1, FBXO11,
VANGL2, GSK3B, ZNF558, PRKAB2, CLASP1, MYEF2, SPTBN1, KDM5B, ZNF711, PAX3, LSM14A, SMARCC2, RCN2, KDM3A, GOLGA2P10, ZFYVE9, PRRC2B, RFX3, KIF3A, FNBP1L, NOS1AP, PPFIA4, SDK1, HLTF, RUNX1T1,
AFDN, FIGN, LRRC7, PPFIA2, PTPN11, DACH1, RCOR2, SOX4, ARFGEF3, HNRNPDL, GAB1, ANKRD50, ADAM22, KAZN, RSF1, RUFY3, NUDT3, FGF11, SOX11, STOX2, CDKN1B, ZIC1, APP, SOX9, PFN2,
DHX40, NINL, HTATSF1, PCNX4, CEP97, IRX2, USP22, UBE3A, TRPC1, TRIM2, TCAF1, PRKCI, ARK2C, CTNND2, PIP4K2B, NAPB, MYH10, QKI, AKT3, RBFOX2, PGAP1, POU3F3, PTPRD, SCAMP1, DLG5,
ZNF536, PDZRN3, NR2F2, GPM6B, SCRN1, MAGI1, KCTD3, OBSCN, CEP290, ZIC3, GPRASP1, TMEM132C, FAM171A1, MBOAT2, MAP6, TNKS, CDH2, ZNF292, SORBS1, SETBP1, WNT3, SCHIP1, CACHD1, AUTS2, MAP9,
TPR, ZIC2, SOX1, MTURN, NMNAT2, KIAA0408, CASTOR3P, DCLK2, NADK2, ENO2, DACT1, ADGRB3, SNAP91, EGLN1, FZD3, EPB41L4B, DZIP1, SEMA6A, PNN, DCLK1, POU3F2, PTPN21, ST8SIA1, ARHGEF25, RALGPS1,
CASK, GRIA2, DYNC1H1, TRIB2, PEG3, KIF5C, MAP2, SGCB, CASC3, PHF21B, STK39, SLC35F1, TRIM9, NREP, ZNF532, WSB1, BICD1, WNK3, ADGRA3, KIF5A, SACS, ARHGAP35, ZNF606, ATAD1, ZNF770,
MAGI3, MPRIP, NOVA1, KLF7, GRIA3, RP3-403A15.5, PNMA2, KIAA1549L, MARCHF6, NFIA, MID1, DDAH1, POU3F4, MAPK10, CNN3, TMEM178B, TMEM65, ENAH, TUBB2B, ADGRL3, RFX4, ZNF608, IGDCC4, PHF14, KLHDC2,
PPP1R3C, TMEFF1, MAP1B, FIBIN, NEO1, SLAIN1, FEZ1, LRP2, SMC3, CMTM4, GREB1L, MN1, KIAA1549, ROBO1, TMOD2, B3GALNT1, DLG3, AGAP1, CRISPLD1, YES1, GRIA4, NPAS3, WNT7A, MXI1, ZFHX4,
DCX, ELMOD1, LRRC4C, AKAP6, CXADR, ANK2, DENND2A, LRP4, EN1, SS18L1, TMEM47, TMTC4, KLC1, MORN4, CADPS, TJP1, POU4F1, PREPL, NOVA2, CHL1, SOBP, MIR9-1HG, ELAVL2, ZMYM2, BEX1,
TOX3, NCBP2, NOL4, IRX1, ADGRL2, PCDHGB7, CRB2, ZNF334, SEC63, NUDT11, NDRG4, LRCH2, MTX3, MATR3, PPP1R9A, TP53BP1, KIF1B, ID4, ZMYND11, DLG2, RABGAP1, IGF1R, CACNA2D1, ASXL3, PGAP4,
MEX3A, PAK3, FAT3, IRS1, EBF2, DDHD2, LRIG1, DIRAS1, SYT11, STK36, DBN1, ROBO2, RP11-382A20.3, MIB1, CLIP3, MEGF10, FLRT3, CDO1, C2orf72, MPDZ, NYAP1, PDE9A, SCN3A, NCKAP1, KRAS
